Organism: Sus scrofa
Source: Gene Ontology annotations
Aspect: biological process
Evidence codes: IBA biological aspect of ancestor; IEA electronic annotation; ISS sequence or structural similarity

Genes annotated directly (2):
- SCT (secretin): involved in, ISS; IEA
- SZT2 (SZT2 subunit of KICSTOR complex): involved in, IBA; IEA

Genes annotated directly: involved in, IBA (7):
AFM AFP ALB GC GH1 LOC102166306 PRL

Genes annotated directly: involved in, IEA (6):
ACACB, ATF4, ATG7, MEAK7, MTOR, RPS6KB1

Further genes annotated to more specific terms (178):
OXT, LAMP2, BCAS3, ATG14, WDR45, DELE1, RNF152, ULK1, SIRT2, CEP192, PCSK9, GBA1, GIP, MAT2A, PRKAA1, NPPC, CDKN1A, LOC100513450, PLD1, MAP3K5, EIF2AK1, RPTOR, YWHAZ, LARS1, RNF167,
RRAGB, VDR, NFE2L2, RRAGC, FOXK1, MCU, GABARAPL2, ULK3, WNK4, KYNU, EIF2AK4, PRKAG3, MKKS, PLIN2, NFKBIZ, LRRK2, A0A4X1VC33, PAK6, RRAGA, KAT5, FOXO3, WIPI2, SESN2, ATG5, SREBF1,
SAR1A, EIF2AK3, WIPI1, RIPOR1, HSPA5, INHBB, LAMTOR3, TSC2, YARS1, PDK4, DEPDC5, EIF4G1, TSC1, BGLAP, CASTOR1, STK24, PRKAA2, EIF2S1, STK26, TULP3, HCRT, JMY, GAST, SESN1, CLNS1A,
FES, GAS6, AGRP, PDK2, MTMR3, NPY, KCNB1, CHEK2, POSTN, TRPA1, MYBBP1A, GALP, PIK3C3, OGT, GPR45, NPRL2, KICS2, HFE, PIM1, CYP24A1, CARTPT, SAMTOR, SAR1B, FLCN, RRAGD,
GAS2L1, NCOA1, UCN2, APOE, CNTN2, SREBF2, TBC1D7, WDR24, MLXIPL, FOXO1, ATF2, TFEB, ATXN3, SFRP1, KAT2B, PRKAB2, HNRNPA1, ATF3, MC4R, MAP1LC3C, RRP8, IMPACT, KPTN, PAK2, CLEC16A,
ITFG2, ASNS, NENF, PLIN3, HLCS, OTUD3, SH3GLB1, FAS, WDR59, NUPR2, PSENEN, LRP11, BECN2, TTC5, FOXK2, ULK2, GPR155, HTR2C, PIK3R4, GHSR, CREBBP, NUAK2, PRKAG1, BCKDHB, SPP1,
TRIM32, STK11, GHRL, SMDT1, CDON, CHRNA3, LAMTOR5, SESN3, NPRL3, GUCA2B, LAMTOR2, MAPK3, LEP, CDKN2D, METTL1, PTER, AXIN1, BECN1, PPARA, BHLHA15, PPARD, ELAPOR1, GCN1, TBC1D5, KRT20,
EP300, HTR4, NCOA3

GO term: response to nutrient levels
Any process that results in a change in state or activity of a cell or an organism (in terms of movement, secretion, enzyme production, gene expression, etc.) as a result of a stimulus reflecting the presence, absence, or concentration of nutrients.
Identifier: GO:0031667
Parent terms: is a response to stimulus
Child terms with annotated genes: response to dietary excess (4); response to nutrient (27); cellular response to nutrient levels (137); response to food (3); regulation of appetite (16); response to starvation (127); response to caloric restriction (2); response to oxygen-glucose deprivation (1)
